# diencephalon hypoplasia

Organism: Mus musculus
Source: Mouse Genome Informatics, Mammalian Phenotype annotations of single-gene genotypes

decrease in the number of normal cells in normal arrangement in the diencephalon, typically resulting in decreased size

Genes whose perturbation gives this phenotype (1):
- Hhat (hedgehog acyltransferase): Hhat<Tg(TFAP2A-cre)1Will>/Hhat<Tg(TFAP2A-cre)1Will> PMID:23055936

Identifier: MP:0012092
Synonyms: betweenbrain hypoplasia; hypoplastic diencephalon; interbrain hypoplasia; thalamencephalon hypoplasia
Parent terms: is a abnormal diencephalon morphology
